Organism: Mus musculus
Source: Enrichr library MGI Mammalian Phenotype Level 4 2024
Set type: genes associated with a phenotype
Resource: http://www.informatics.jax.org/

Genes (18):
Pptc7, Acad8, Rgn, Hint2, Abcg2, Cluh, Slc13a5, Iqgap2, Them4, Bcs1l, Mmut, Hadha, Hmgcl, ATP5MF-PTCD1, Bpnt1, Gstz1, Fah, Ghitm

Set: Abnormal Hepatocyte Mitochondrial Morphology MP:0014341
